Organism: Gallus gallus
Source: Gene Ontology annotations
Aspect: molecular function
Evidence codes: IEA electronic annotation

Genes annotated directly (2):
- NDUFS2 (NADH:ubiquinone oxidoreductase core subunit S2): enables, IEA
- PARK7 (Parkinsonism associated deglycase): enables, IEA

GO term: oxygen sensor activity
Binding to and responding, e.g. by conformational change, to changes in the cellular level of oxygen (O2).
Identifier: GO:0019826
Parent terms: is a molecular sensor activity
